Disease: Charcot-Marie-Tooth disease type 2B1
Species: Homo sapiens
Database: Alliance of Genome Resources disease annotations
Description: A Charcot-Marie-Tooth disease type 2 that has material basis in homozygous mutation in the lamin A/C gene (LMNA) on chromosome 1q22.
Identifier: DOID:0110156
Synonyms: autosomal recessive axonal CMT4C1; autosomal recessive Charcot-Marie-Tooth disease type 2B1; Charcot-Marie-Tooth disease, axonal, autosomal recessive, B1; CHARCOT-MARIE-TOOTH DISEASE, AXONAL, AUTOSOMAL RECESSIVE, TYPE 2B1; Charcot-Marie-Tooth disease, axonal, Type 2B1; Charcot-Marie-Tooth disease, neuronal, Type 2B1
Parent terms: is a Charcot-Marie-Tooth disease type 2; is a autosomal recessive disease; is a Laminopathies
Evidence codes: IAGP association of genotype and phenotype; IEA electronic annotation

Associated genes (1):
- LMNA (lamin A/C): implicated, IAGP PMID:14607793; IAGP | implicated via orthology, IEA based on Lmna (Mmu)
